regulation of endothelial cell apoptotic process
Homo sapiens, Harmonizome dataset GO Biological Process Annotations 2015

Any process that modulates the frequency, rate or extent of endothelial cell apoptotic process. (Gene Ontology, GO_2000351)

Link: http://amigo.geneontology.org/amigo/term/GO:2000351
Set type: biological process

Genes (37):
FGA, ABL2, TEK, ANGPT1, SEMA5A, ABL1, GPER1, SCG2, PRKCI, CD248, CD40, IL4, KRIT1, GATA3, RGCC, RAMP2, ANGPTL4, ANO6, NFE2L2, KDR, FASLG, CD40LG, IL10, BRAF, ICAM1,
GAS6, IL13, MAPK7, AKR1C3, TNIP2, FGG, TNFAIP3, FGB, COL18A1, IL11, THBS1, SERPINE1
